cell fate commitment (GO:0045165)
Danio rerio, FishEnrichr library GO Biological Process GeneRIF

Set type: genes linked to the term through PubMed papers that mention both

Genes (9):
tbx16, prox1a, tmem88a, tbxta, spi1b, gata5, runx1, egr2b, gata6
